autosomal recessive progressive external ophthalmoplegia with mitochondrial DNA deletions 3
Xenopus laevis, Alliance of Genome Resources disease annotations

A chronic progressive external ophthalmoplegia that has material basis in homozygous or compound heterozygous mutation in TK2 on chromosome 16q21.

Identifier: DOID:0111523
Synonyms: PEOB3; progressive external ophthalmoplegia, autosomal recessive 3
Parent terms: is a Progressive External Ophthalmoplegia with Mitochondrial DNA Deletions, Autosomal Recessive
Evidence codes: IEA electronic annotation

Associated genes (2):
- tk2.L (thymidine kinase 2, mitochondrial L homeolog): implicated via orthology, IEA based on TK2 (Hsa)
- tk2.S (thymidine kinase 2, mitochondrial S homeolog): implicated via orthology, IEA based on TK2 (Hsa)
